GO term: axon cytoplasm
Species: Drosophila melanogaster
Database: Gene Ontology annotations
Description: Any cytoplasm that is part of a axon.
Identifier: GO:1904115
Synonyms: axoplasm
Parent terms: is a neuron projection cytoplasm; part of axon
Aspect: cellular component
Evidence codes: IDA direct assay; IEA electronic annotation

Genes annotated directly (4):
- DCTN1-p150 (Dynactin 1, p150 subunit): located in, IDA PMID:16467387
- DCTN2-p50 (Dynactin 2, p50 subunit): colocalizes with, IDA PMID:16467387 | located in, IEA
- Dhc64C (Dynein heavy chain 64C): located in, IDA PMID:16467387; IEA
- Khc (Kinesin heavy chain): located in, IDA PMID:16467387

Genes annotated directly: located in, IEA (23):
Kap3 milt Arp1 g Rab1 Miro Dlc90F Liprin-alpha Klp68D CG8004 Blos3 fh Aplip1 DCTN5-p25 Sec5 Arp10 Lis-1 CG42837 Klp64D Arl8 unc-104 Marf Dhc62B
